Organism: Rattus norvegicus
Source: Rat Genome Database disease ontology annotations
Evidence codes: ISO sequence orthology

Genes annotated directly (1):
- Nek9 (NIMA-related kinase 9): ISO from OMIM; ISO from ClinVar PMID:25741868

Disease: ARTHROGRYPOSIS, PERTHES DISEASE, AND UPWARD GAZE PALSY
Identifier: DOID:9008794
Synonyms: APUG
Parent terms: is a arthrogryposis multiplex congenita; is a osteonecrosis; is a Legg-Calve-Perthes disease; is a ophthalmoplegia; is a Paralysis
